Gene set: PMC3596735 F3
Species: Homo sapiens
Database: Enrichr library PFOCR Pathways 2023
Study: PMC3596735
Set type: genes read from a pathway figure of a published paper
Resource: https://pfocr.wikipathways.org/

Genes (25):
BRAF, CDC42, FYN, ELK1, VRK2, FCGR3, KRAS, CRK, PRKCZ, LCK, ATF1-PS, SRF, ERBB3, ATF1, GRB2, JAK2, FCGR2A, DOCK1, ARAF, PIK3CA, GRB7, MOS, RHEB, BAD, MRAS
